# Tryptophan metabolism

Organism: Homo sapiens
Source: Enrichr library BioPlanet 2019
Set type: genes taking part in a curated pathway
Resource: https://tripod.nih.gov/bioplanet/

Genes (58):
- AADAT (aminoadipate aminotransferase)
- AANAT (aralkylamine N-acetyltransferase)
- ACAT1 (acetyl-CoA acetyltransferase 1)
- ACAT2 (acetyl-CoA acetyltransferase 2)
- ACMSD (aminocarboxymuconate semialdehyde decarboxylase)
- AFMID (arylformamidase)
- ALDH1A1 (aldehyde dehydrogenase 1 family member A1)
- ALDH1A2 (aldehyde dehydrogenase 1 family member A2)
- ALDH1B1 (aldehyde dehydrogenase 1 family member B1)
- ALDH2 (aldehyde dehydrogenase 2 family member)
- ALDH3A2 (aldehyde dehydrogenase 3 family member A2)
- ALDH7A1 (aldehyde dehydrogenase 7 family member A1)
- ALDH9A1 (aldehyde dehydrogenase 9 family member A1)
- AOC1 (amine oxidase copper containing 1)
- AOX1 (aldehyde oxidase 1)
- ASMT (acetylserotonin O-methyltransferase)
- CAT (catalase)
- CYP19A1 (cytochrome P450 family 19 subfamily A member 1)
- CYP1A1 (cytochrome P450 family 1 subfamily A member 1)
- CYP1A2 (cytochrome P450 family 1 subfamily A member 2)
- CYP1B1 (cytochrome P450 family 1 subfamily B member 1)
- CYP2A13 (cytochrome P450 family 2 subfamily A member 13)
- CYP2C18 (cytochrome P450 family 2 subfamily C member 18)
- CYP2E1 (cytochrome P450 family 2 subfamily E member 1)
- CYP2F1 (cytochrome P450 family 2 subfamily F member 1)
- CYP2J2 (cytochrome P450 family 2 subfamily J member 2)
- CYP3A4 (cytochrome P450 family 3 subfamily A member 4)
- CYP4F12 (cytochrome P450 family 4 subfamily F member 12)
- CYP7B1 (cytochrome P450 family 7 subfamily B member 1)
- DDC (dopa decarboxylase)
- DHCR24 (24-dehydrocholesterol reductase)
- ECHS1 (enoyl-CoA hydratase, short chain 1)
- EHHADH (enoyl-CoA hydratase and 3-hydroxyacyl CoA dehydrogenase)
- GCDH (glutaryl-CoA dehydrogenase)
- HAAO (3-hydroxyanthranilate 3,4-dioxygenase)
- HADH (hydroxyacyl-CoA dehydrogenase)
- HADHA (hydroxyacyl-CoA dehydrogenase trifunctional multienzyme complex subunit alpha)
- HSD17B10 (hydroxysteroid 17-beta dehydrogenase 10)
- IDO1 (indoleamine 2,3-dioxygenase 1)
- IDO2 (indoleamine 2,3-dioxygenase 2)
- IL4I1 (interleukin 4 induced 1)
- INMT (indolethylamine N-methyltransferase)
- KMO (kynurenine 3-monooxygenase)
- KYNU (kynureninase)
- MAOA (monoamine oxidase A)
- MAOB (monoamine oxidase B)
- MDM2 (MDM2 proto-oncogene)
- OGDH (oxoglutarate dehydrogenase)
- OGDHL (oxoglutarate dehydrogenase L)
- PRMT1 (protein arginine methyltransferase 1)
- RNF25 (ring finger protein 25)
- TDO2 (tryptophan 2,3-dioxygenase)
- TPH1 (tryptophan hydroxylase 1)
- TPH2 (tryptophan hydroxylase 2)
- UBE3A (ubiquitin protein ligase E3A)
- UBR5 (ubiquitin protein ligase E3 component n-recognin 5)
- WARS1 (tryptophanyl-tRNA synthetase 1)
- WARS2 (tryptophanyl tRNA synthetase 2, mitochondrial)
